abolished protein localization to nucleoplasm during mitotic interphase
Schizosaccharomyces pombe, PomBase single-locus phenotype annotations

A cell phenotype observed in the vegetative growth phase of the life cycle in which the localization of a protein to the nucleoplasm is abolished during interphase of the mitotic cell cycle.

Identifier: FYPO:0006918
Synonyms: abolished protein localisation to nucleoplasm during mitotic interphase; abolished protein localization to nucleoplasm during mitotic interphase during vegetative growth; protein localization to nucleoplasm abolished during mitotic interphase
Parent terms: is a abolished protein localization to nucleoplasm; is a abnormal protein localization to nucleoplasm during cellular response to hydroxyurea

Genes whose perturbation gives this phenotype (1):
- klp9 (kinesin-6 family microtubule motor protein Klp9): klp9-delta92C (partial_amino_acid_deletion, Not assayed or wild type, cell growth assay) PMID:31089172
